# protein autophosphorylation

Organism: Bos taurus
Source: Gene Ontology annotations
Aspect: biological process
Evidence codes: ISS sequence or structural similarity

The phosphorylation by a protein of one or more of its own amino acid residues (cis-autophosphorylation), or residues on an identical protein (trans-autophosphorylation).

Genes annotated directly: involved in, ISS (4):
IGF1R, VRK1, CAMK2B, STK10

Identifier: GO:0046777
Synonyms: protein amino acid autophosphorylation
Parent terms: is a protein phosphorylation
